HPO Gene-Disease Associations
Organism: Homo sapiens
Source: Harmonizome
Phenotype-causing gene mutations of human phenotypes from disease knowledgebases

## slit-like opening of the exterior auditory meatus
A type of stenosis of the external auditory meatus in which the opening of the external auditory meatus appears as a vertical slit. (Human Phenotype Ontology, HP_0008588)
Genes: SALL4

## mandibular aplasia
Absence of the mandible. (Human Phenotype Ontology, HP_0009939)
Genes: CHUK

## aplasia cutis congenita of scalp
A developmental defect resulting in the congenital absence of skin on the scalp. (Human Phenotype Ontology, HP_0007385)
Genes: ALX4, ARHGAP31, BMS1, MSX2, UBR1

## small distal femoral epiphysis
Reduced size of the Distal epiphysis of femur. (Human Phenotype Ontology, HP_0012283)
Genes: COL11A1

## subperiosteal erosions due to secondary hyperparathyroidism
Genes: CYP27B1, VDR

## 1-3 toe syndactyly
Syndactyly with fusion of toes one to three. (Human Phenotype Ontology, HP_0001459)
Genes: GLI3

## frontotemporal cerebral atrophy
Atrophy (wasting, decrease in size of cells or tissue) affecting the frontotemporal cerebrum. (Human Phenotype Ontology, HP_0006892)
Genes: PLA2G6

## abnormal electrophysiology of sinoatrial node origin
An abnormality of the sinoatrial (SA) node in the right atrium. THe SA node acts as the pacemaker of the heart. (Human Phenotype Ontology, HP_0011702)
Genes: ANK2, BANF1, HCN4, PRKAG2, SCN5A

## laryngeal atresia
Congenital absence of the lumen of the larynx. (Human Phenotype Ontology, HP_0008750)
Genes: FRAS1, FREM2, GRIP1

## distal upper limb muscle weakness
Reduced strength of the distal musculature of the arms. (Human Phenotype Ontology, HP_0008959)
Genes: HSPB3

## bronchiolitis obliterans organizing pneumonia
An obstructive lung disease that involves granulation tissue plugs within lumens of small airways, sometimes with complete obstruction of small airways and granulation tissue extending into alveolar ducts and alveoli. (Human Disease Ontology, DOID_2798)
Genes: UNC119

## increased circulating very-low-density lipoprotein cholesterol
An increase in the amount of very-low-density lipoprotein cholesterol in the blood. (Human Phenotype Ontology, HP_0003362)
Genes: APOA5, LCAT, LDLRAP1, UBR1

## lymph node hypoplasia
Underdevelopment of the lymph nodes. (Human Phenotype Ontology, HP_0002732)
Genes: BTK, DCLRE1C, PNP

## elevated plasma branched chain amino acids
An increased concentration of a branched chain amino acid in the blood. (Human Phenotype Ontology, HP_0008344)
Genes: BCKDHA, BCKDHB, DBT

## tapering pointed ends of distal finger phalanges
A reduction in diameter of the distal phalanx of finger towards the distal end such that the tip of the phalanx comes to a point (this feature can be observed on radiograms). (Human Phenotype Ontology, HP_0006224)
Genes: CTSC

## stippled calcification of the humeral epiphyses
Genes: GNPAT

## crossed fused renal ectopia
A developmental anomaly in which the kidneys are fused and localized on the same side of the midline. This anomaly is thought to result from disruption of the normal embryologic migration of the kidneys. (Human Phenotype Ontology, HP_0004736)
Genes: KMT2D, SALL4

## pulmonic valve myxoma
Genes: PRKAR1A

## thiamine-responsive megaloblastic anemia
A type of megaloblastic anemia (i.e., anemia characterized by the presence of erythroblasts that are larger than normal) that improves upon the administration of thiamine. (Human Phenotype Ontology, HP_0004860)
Genes: SLC19A2

## radial club hand
Wrist is bent inward toward the thumb because of a congenital defect associated with shortening or absence of the radius. (Human Phenotype Ontology, HP_0004059)
Genes: EIF4A3, FGF10, FGFR2, FGFR3, SALL4

## increased carotid artery intimal medial thickness
An increase in the combined thickness of the intima and media of the carotid artery. (Human Phenotype Ontology, HP_0012273)
Genes: PPARG

## decreased hip abduction
Reduced ability to move the femur outward to the side. (Human Phenotype Ontology, HP_0003184)
Genes: CHST3, PIEZO2, TNNT1, TPM2

## recurrent systemic pyogenic infections
Genes: LYST

## ovarian fibroma
The presence of a fibroma of the ovary. (Human Phenotype Ontology, HP_0010618)
Genes: PTCH1, PTCH2, SUFU

## absent palmar crease
The absence of the major creases of the palm (distal transverse crease, proximal transverse crease, or thenar crease). (Human Phenotype Ontology, HP_0010489)
Genes: DOK7, MYH3, PIEZO2, RAPSN, SLC39A13

## coronary artery calcification
Calcification, that is, pathological deposition of calcium salts, affecting the coronary arteries. (Human Phenotype Ontology, HP_0001717)
Genes: ABCC6, ENPP1, HGD

## pulmonary artery hypoplasia
Underdevelopment of the pulmonary artery. (Human Phenotype Ontology, HP_0004971)
Genes: MGP, MYH7

## abnormality of the ciliary body
A structural anomaly of the ciliary body (FMA:58295). (Human Phenotype Ontology, HP_0012776)
Genes: LAMB2

## white eyelashes
White color (lack of pigmentation) of the eyelashes. (Human Phenotype Ontology, HP_0002227)
Genes: EDN3, EDNRB, MITF, MLPH, PAX3, SOX10

## dense posterior cortical cataract
A type of posterior cortical cataract characterized by dense lenticular opacities. (Human Phenotype Ontology, HP_0007948)
Genes: OCRL

